Organism: Rattus norvegicus
Source: Alliance of Genome Resources disease annotations
Evidence codes: IEA electronic annotation

Associated genes (1):
- Actc1 (actin, alpha, cardiac muscle 1): implicated via orthology, IEA based on ACTC1 (Hsa)

Disease: atrial heart septal defect 5
An atrial heart septal defect type 5 that has material basis in heterozygous mutation in the ACTC1 gene on chromosome 15q14.
Identifier: DOID:0110110
Synonyms: ASD5; atrial septal defect 5
Parent terms: is a autosomal dominant disease; is a atrial heart septal defect
